GO term: glutathione-disulfide reductase (NADPH) activity
Species: Danio rerio
Database: Gene Ontology annotations
Description: Catalysis of the reaction: 2 glutathione + NADP+ = glutathione disulfide + NADPH + H+.
Identifier: GO:0004362
Synonyms: glutathione reductase activity; glutathione-disulfide reductase (NADP) activity; glutathione-disulfide reductase activity; glutathione-disulphide reductase activity
Parent terms: is a glutathione disulfide oxidoreductase activity; is a antioxidant activity; is a oxidoreductase activity, acting on a sulfur group of donors, NAD(P) as acceptor
Aspect: molecular function
Evidence codes: IEA electronic annotation

Genes annotated directly (1):
- gsr (glutathione-disulfide reductase): enables, IEA
